Cryptochrome-2 (CRY2)
Therapeutic Target Database, preclinical target

Gene: CRY2
Function: Transcriptional repressor which forms a core component of the circadian clock. The circadian clock, an internal time-keeping system, regulates various physiological processes through the generation of approximately 24 hour circadian rhythms in gene expression, which are translated into rhythms in metabolism and behavior. It is derived from the Latin roots 'circa' (about) and 'diem' (day) and acts as an important regulator of a wide array of physiological functions including metabolism, sleep, body temperature, blood pressure, endocrine, immune, cardiovascular, and renal function. Consists of two major components: the central clock, residing in the suprachiasmatic nucleus (SCN) of the brain, and the peripheral clocks that are present in nearly every tissue and organ system. Both the central and peripheral clocks can be reset by environmental cues, also known as Zeitgebers (German for 'timegivers'). The predominant Zeitgeber for the central clock is light, which is sensed by retina and signals directly to the SCN. The central clock entrains the peripheral clocks through neuronal and hormonal signals, body temperature and feeding-related cues, aligning all clocks with the external light/dark cycle. Circadian rhythms allow an organism to achieve temporal homeostasis with its environment at the molecular level by regulating gene expression to create a peak of protein expression once every 24 hours to control when a particular physiological process is most active with respect to the solar day. Transcription and translation of core clock components (CLOCK, NPAS2, ARNTL/BMAL1, ARNTL2/BMAL2, PER1, PER2, PER3, CRY1 and CRY2) plays a critical role in rhythm generation, whereas delays imposed by post-translational modifications (PTMs) are important for determining the period (tau) of the rhythms (tau refers to the period of a rhythm and is the length, in time, of one complete cycle). A diurnal rhythm is synchronized with the day/night cycle, while the ultradian and infradian rhythms have a period shorter and longer than 24 hours, respectively. Disruptions in the circadian rhythms contribute to the pathology of cardiovascular diseases, cancer, metabolic syndromes and aging. A transcription/translation feedback loop (TTFL) forms the core of the molecular circadian clock mechanism. Transcription factors, CLOCK or NPAS2 and ARNTL/BMAL1 or ARNTL2/BMAL2, form the positive limb of the feedback loop, act in the form of a heterodimer and activate the transcription of core clock genes and clock-controlled genes (involved in key metabolic processes), harboring E-box elements (5'-CACGTG-3') within their promoters. The core clock genes: PER1/2/3 and CRY1/2 which are transcriptional repressors form the negative limb of the feedback loop and interact with the CLOCK|NPAS2-ARNTL/BMAL1|ARNTL2/BMAL2 heterodimer inhibiting its activity and thereby negatively regulating their own expression. This heterodimer also activates nuclear receptors NR1D1/2 and RORA/B/G, which form a second feedback loop and which activate and repress ARNTL/BMAL1 transcription, respectively. CRY1 and CRY2 have redundant functions but also differential and selective contributions at least in defining the pace of the SCN circadian clock and its circadian transcriptional outputs. Less potent transcriptional repressor in cerebellum and liver than CRY1, though less effective in lengthening the period of the SCN oscillator. Seems to play a critical role in tuning SCN circadian period by opposing the action of CRY1. With CRY1, dispensable for circadian rhythm generation but necessary for the development of intercellular networks for rhythm synchrony. May mediate circadian regulation of cAMP signaling and gluconeogenesis by blocking glucagon-mediated increases in intracellular cAMP concentrations and in CREB1 phosphorylation. Besides its role in the maintenance of the circadian clock, is also involved in the regulation of other processes. Plays a key role in glucose and lipid metabolism modulation, in part, through the transcriptional regulation of genes involved in these pathways, such as LEP or ACSL4. Represses glucocorticoid receptor NR3C1/GR-induced transcriptional activity by binding to glucocorticoid response elements (GREs). Represses the CLOCK-ARNTL/BMAL1 induced transcription of BHLHE40/DEC1. Represses the CLOCK-ARNTL/BMAL1 induced transcription of NAMPT (By similarity). Represses PPARD and its target genes in the skeletal muscle and limits exercise capacity (By similarity). Represses the transcriptional activity of NR1I2 (By similarity).

Drugs by highest clinical status
Preclinical: 2-Ethoxypropanoic acid; KL001; SHP656; TH301
